Dependency on intravenous nutrition
Homo sapiens, Human Phenotype Ontology gene annotations

Inability to be weaned from intravenous (parenteral) nutrition, as judged by the hydration status (urine output, blood urea nitrogen, creatinine, urine sodium concentration), ability to maintain weight, stool output, and serum electrolyte status.

Identifier: HP:0025156
Synonyms: Dependency on IV nutrition
Parent terms: is a Abnormality of digestive system physiology

Genes with this phenotype in their diseases (3):
- FOXP3 (forkhead box P3): Immune dysregulation-polyendocrinopathy-enteropathy-X-linked syndrome (ORPHA:37042, very rare)
- SKIC2 (SKI2 subunit of superkiller complex): Trichohepatoenteric syndrome (ORPHA:84064, frequent)
- SKIC3 (SKI3 subunit of superkiller complex): Trichohepatoenteric syndrome (ORPHA:84064, frequent)
